Organism: Homo sapiens
Source: Harmonizome dataset GO Biological Process Annotations 2025
Set type: biological process
Association: gene-biological process associations from curated gene annotations
Measurement: association by literature curation

Genes (40):
ST8SIA1 NEU3 B3GNT5 FUT4 NEU2 ST3GAL5 ENPP7 GBA3 B3GALT4 SMPD1 GBA2 A4GALT ST6GALNAC3 ST3GAL3 ST3GAL2 FUT1 FUT6 GALC ABCA2 GM2A B3GALNT1 M6PR LARGE1 UGCG TM9SF2
NAT8 CLN6 ST8SIA5 UGT8 ST6GALNAC6 SUMF1 GLB1 FUT9 CERK FUT2 ST8SIA3 B4GALT6 GAL3ST1 ST6GALNAC5 B4GALNT1

Gene list: glycosphingolipid metabolic process
The chemical reactions and pathways involving glycosphingolipids, any compound with residues of sphingoid and at least one monosaccharide. (Gene Ontology, GO_0006687)
Link: http://amigo.geneontology.org/amigo/term/GO:0006687
